Gene list: PMC2683667__F4
Species: Homo sapiens
Database: Harmonizome dataset PFOCR Pathway Figure Associations 2024
Description: Induction of IFN-signaling pathways in HCV-infected uPA-SCID mice (A) and patients (B) (Pathway Figure Optical Character Recognition, )
Study: PMC2683667
Link: https://pfocr.wikipathways.org/figures/PMC2683667__F4.html
Set type: pathway
Association: protein-pathway associations extracted from figures in published literature
Measurement: association by literature curation

Genes (11):
- F7 (coagulation factor VII)
- IFNGR1 (interferon gamma receptor 1)
- IFNGR2 (interferon gamma receptor 2)
- IRF3 (interferon regulatory factor 3)
- IRF7 (interferon regulatory factor 7)
- IRF9 (interferon regulatory factor 9)
- JAK1 (Janus kinase 1)
- JAK2 (Janus kinase 2)
- STAT1 (signal transducer and activator of transcription 1)
- STAT2 (signal transducer and activator of transcription 2)
- TYK2 (tyrosine kinase 2)
